USP8 (Homo sapiens): relations recorded in curated interaction databases

USP8 interacts with ACAA2 (BioGRID) [PMID 26344197]; ACTRT1 (BioGRID) [PMID 33961781]; AKT1 (BioGRID) [PMID 17210635]; BACE1 (BioGRID) [PMID 27302062]; BET1 (IntAct/BioGRID) [PMID 29568061]; BIRC6 (BioGRID/HPRD) [PMID 18329369, 25733871, 26683461]; BTG3 (IntAct) [PMID 35914814]; CBL (DIP) [PMID 19523899]; CBY1 (IntAct/BioGRID) [PMID 27173435]; CCNF (BioGRID) [PMID 36114006]; CD274 (BioGRID) [PMID 35658874, 36539510]; CD2AP (DIP) [PMID 19523899]; CD83 (IntAct/BioGRID) [PMID 28514442, 33961781]; CDH1 (BioGRID) [PMID 25468996]; CFLAR (BioGRID) [PMID 27321185, 31443721]; CHMP1A (IntAct/BioGRID) [PMID 17711858, 19302785]; CHMP1B (IntAct/BioGRID/HPRD) [PMID 17711858, 19302785, 35995394]; CHMP2A (IntAct/BioGRID) [PMID 19302785]; CHMP2B (IntAct/BioGRID) [PMID 19302785]; CHMP3 (IntAct) [PMID 19302785]; CHMP4B (IntAct) [PMID 19302785]; CHMP4C (IntAct/BioGRID) [PMID 17711858, 19302785]; CHMP5 (IntAct) [PMID 19302785]; CHMP6 (IntAct) [PMID 19302785]; CHMP7 (BioGRID) [PMID 17711858].
USP8 interacts with COMMD2 (BioGRID) [PMID 35831314]; DNAJB6 (HPRD) [PMID 15342353]; DNM2 (DIP) [PMID 19523899]; DSCR9 (IntAct) [PMID 35914814]; EEA1 (BioGRID) [PMID 29880877]; EFTUD2 (BioGRID) [PMID 28515276]; EGFR (BioGRID) [PMID 16120644, 23153581, 23333852, 23477725, 25485838, 25853104]; ELAVL1 (BioGRID) [PMID 31243344]; EPAS1 (IntAct) [PMID 24378640]; EPG5 (BioGRID) [PMID 30931944]; EPS15 (BioGRID) [PMID 16771824]; ERBB3 (BioGRID) [PMID 31443721]; ERBB4 (BioGRID) [PMID 23153581]; ESR1 (BioGRID) [PMID 35786929]; FARSB (BioGRID) [PMID 22939629]; FGFR1 (IntAct/BioGRID) [PMID 35384245]; FGFR2 (IntAct/BioGRID) [PMID 35384245]; FGFR4 (IntAct/BioGRID) [PMID 35384245]; FZD5 (BioGRID) [PMID 32924931]; GJA1 (BioGRID) [PMID 29626091, 34079125]; GJD3 (BioGRID) [PMID 34079125]; GRAP2 (IntAct/BioGRID/HPRD) [PMID 12176364, 26186194, 26214742, 28514442, 33961781]; GRB2 (BioGRID/HPRD) [PMID 10982817]; H2AC20 (BioGRID) [PMID 26507658]; H2BC21 (BioGRID) [PMID 26507658].
USP8 interacts with HIF1A (IntAct) [PMID 24378640]; HTT (BioGRID) [PMID 22863883]; HUNK (IntAct) [PMID 35914814]; ID1 (BioGRID) [PMID 35636624]; IFITM1 (BioGRID) [PMID 34709727]; IFITM3 (BioGRID) [PMID 34709727]; IQCF5 (IntAct/BioGRID) [PMID 30021884]; IST1 (BioGRID) [PMID 33961781]; KCNE3 (BioGRID) [PMID 33961781]; KCNJ2 (IntAct) [PMID 32541000]; KCNN4 (BioGRID) [PMID 21828287]; KIF23 (BioGRID/HPRD) [PMID 18329369]; KRT31 (IntAct/BioGRID) [PMID 19615732]; KRT36 (IntAct/BioGRID) [PMID 19615732]; KRT85 (IntAct/BioGRID) [PMID 19615732]; LCP2 (IntAct/DIP) [PMID 12176364, 12773374, 19523899]; LEPR (BioGRID) [PMID 31199479]; LRIG1 (BioGRID) [PMID 24828152]; MAGEL2 (BioGRID) [PMID 28973533]; MAP3K7 (BioGRID) [PMID 34839365, 35361778]; MARCHF1 (BioGRID) [PMID 33961781]; MCPH1 (BioGRID) [PMID 25733871]; NAA40 (BioGRID) [PMID 33916271]; NBR1 (IntAct/BioGRID) [PMID 19427866]; NOTCH1 (BioGRID) [PMID 31527799].
USP8 interacts with NR3C1 (BioGRID) [PMID 31182584]; NTRK1 (IntAct/BioGRID) [PMID 25921289, 35384245]; NTRK2 (BioGRID) [PMID 33288548]; OTUB1 (BioGRID/HPRD) [PMID 14661020]; PDGFRA (IntAct/BioGRID) [PMID 35384245]; PDGFRB (IntAct/BioGRID) [PMID 35384245]; PJA1 (BioGRID) [PMID 22626734]; PLA2G2A (BioGRID) [PMID 22118674]; POLD3 (BioGRID) [PMID 22863883]; PPP1CA (BioGRID) [PMID 29880877]; PRKN (BioGRID) [PMID 35256949]; PTEN (BioGRID) [PMID 24270891]; PTGR2 (BioGRID) [PMID 35831314]; PTPA (BioGRID) [PMID 29880877]; PTPN23 (DIP/BioGRID) [PMID 19523899, 23477725]; RAB3IP (IntAct/BioGRID) [PMID 27173435]; RASGRF1 (HPRD) [PMID 11500497]; RNF128 (BioGRID/HPRD) [PMID 14661020]; RNF149 (BioGRID) [PMID 33961781]; RNF41 (BioGRID/HPRD) [PMID 15314180, 17035239, 23750007, 28973533, 29560723]; RPL6P1 (BioGRID) [PMID 19615732]; RPS27A (DIP) [PMID 21209336, 22056774]; RYK (IntAct/BioGRID) [PMID 35384245]; SCNN1A (BioGRID) [PMID 23297398]; SCNN1B (BioGRID) [PMID 23297398].
USP8 interacts with SCNN1G (BioGRID) [PMID 23297398]; SEC31A (BioGRID) [PMID 29604273]; SFN (IntAct/BioGRID) [PMID 15778465, 29880877, 36931259]; SHANK1 (BioGRID) [PMID 29735556]; SHANK3 (BioGRID) [PMID 29735556]; SIX1 (BioGRID) [PMID 34079090]; SLBP (HPRD) [PMID 10982817]; SNCA (BioGRID) [PMID 27444016]; SPG11 (IntAct); SPP1 (BioGRID) [PMID 22779921]; SQSTM1 (BioGRID) [PMID 31241013]; SRC (BioGRID) [PMID 23333852]; STAM (BioGRID/HPRD) [PMID 10982817, 16520378, 20736164, 29604273]; STAM2 (BioGRID/HPRD) [PMID 10982817, 13129930, 20736164, 29604273]; STAMBP (HPRD) [PMID 17711858]; STAT6 (BioGRID) [PMID 22863883]; STX6 (BioGRID) [PMID 34079125]; TARDBP (BioGRID) [PMID 24825905]; TATDN1 (BioGRID) [PMID 26344197]; TGFBR2 (BioGRID) [PMID 35811497]; TGOLN2 (IntAct/BioGRID) [PMID 29568061]; TMEM79 (BioGRID) [PMID 32924931]; TP63 (BioGRID) [PMID 31511647]; TPCN2 (BioGRID) [PMID 33961781]; TRIM54 (BioGRID) [PMID 22626734].
USP8 interacts with TRIM55 (BioGRID) [PMID 22626734]; TRIM63 (BioGRID) [PMID 22626734]; TRIM67 (BioGRID) [PMID 36215168]; TSEN2 (BioGRID) [PMID 22863883]; UBA52 (DIP) [PMID 21209336, 22056774]; UBB (DIP) [PMID 21209336, 22056774]; UBC (IntAct/DIP/BioGRID) [PMID 17711858, 21209336, 22056774, 22195557, 23287719, 25485838 and 6 more]; UBE2E1 (BioGRID) [PMID 26344197]; UBE2G1 (BioGRID) [PMID 22939629]; UBE2I (BioGRID) [PMID 22939629, 26344197]; UCHL1 (BioGRID) [PMID 32120844]; USP15 (BioGRID) [PMID 22626734]; USP21 (BioGRID) [PMID 22626734]; USP22 (IntAct/BioGRID) [PMID 19615732]; USP28 (BioGRID) [PMID 22626734]; VAMP8 (BioGRID) [PMID 18388320]; VIRMA (BioGRID) [PMID 29507755]; VPS4B (BioGRID) [PMID 22939629]; YWHAB (IntAct/BioGRID) [PMID 15324660, 17353931, 24255178, 26214742, 28514442, 33961781 and 2 more]; YWHAE (IntAct/BioGRID) [PMID 17720156, 17979178, 19608861, 23472066, 25485838, 25675982 and 2 more]; YWHAG (IntAct/BioGRID/HPRD) [PMID 15324660, 17353931, 28514442, 33961781, 36931259]; YWHAH (IntAct/BioGRID) [PMID 17979178, 28514442, 33961781, 36931259]; YWHAQ (IntAct/BioGRID/HPRD) [PMID 15161933, 15324660, 17353931, 23333852, 28514442, 33961781 and 1 more]; YWHAZ (IntAct/BioGRID) [PMID 15161933, 15324660, 17353931, 28514442, 29473952, 33961781 and 2 more]; YY1 (BioGRID) [PMID 33080340].